# rno-miR-1193-5p

Organism: Rattus norvegicus
Source: miRDB v6.0
Method: targets predicted by MirTarget, scored from 50 to 100; a score above 80 is most likely real

Predicted targets, score 80 to 90 (52):
Akap6 Arf4 Atg3 B3galt1 Bmpr1b C7h12orf75 Calb2 Cbll1 Cbx2 Ccng1 Celf2 Cib2 Clcn3 Cldnd1 Cnmd Ctr9 Elovl2 Ercc6 Fdft1 G3bp1 Hcrtr2 Hdx Inpp5a Kcnh1 Lpar1
Lrrtm2 Marf1 Mccc2 Mdfic Melk Mmd Nab1 Nexmif Nr3c2 Nucks1 Pcdhb6 Rars1 Rbpj Rpia Sim1 Slc8a1 Slit3 Sohlh2 Spink13 Stc1 Thbs4 Tmbim7 Tmem47 Usp42 Vezf1
Zbtb26 Zfp280d

Predicted targets, score 90 to 100 (29):
- Aox4 (aldehyde oxidase 4)
- Ap3s1 (adaptor related protein complex 3 subunit sigma 1)
- Casp8 (caspase 8)
- Ccdc148 (coiled-coil domain containing 148)
- Cd48 (Cd48 molecule)
- Col3a1 (collagen type III alpha 1 chain)
- Ctcf (CCCTC-binding factor)
- Dcx (doublecortin)
- Ddb1 (damage-specific DNA binding protein 1)
- Fstl1 (follistatin-like 1)
- Hmgn3 (high mobility group nucleosomal binding domain 3)
- Kctd9 (potassium channel tetramerization domain containing 9)
- Lamp1 (lysosome associated membrane protein 1)
- Neto1 (neuropilin and tolloid like 1)
- Plcxd2 (phosphatidylinositol-specific phospholipase C, X domain containing 2)
- Pnrc1 (proline-rich nuclear receptor coactivator 1)
- Ppfia2 (PPFI scaffold protein A2)
- Ppp2r5e (protein phosphatase 2 regulatory subunit B', epsilon)
- Prdm1 (PR/SET domain 1)
- Rab21 (RAB21, member RAS oncogene family)
- Rptor (regulatory associated protein of MTOR, complex 1)
- Scn7a (sodium voltage-gated channel alpha subunit 7)
- Stag1 (STAG1 cohesin complex component)
- Stard7 (StAR-related lipid transfer domain containing 7)
- Tmed2 (transmembrane p24 trafficking protein 2)
- Tspyl1 (TSPY-like 1)
- Ttc7b (tetratricopeptide repeat domain 7B)
- Ubl3 (ubiquitin-like 3)
- Wdfy3 (WD repeat and FYVE domain containing 3)

Transcript models since retired from RefSeq, score 80 or more (1):
NM_001106384
